# SB-213663

Organism: Homo sapiens
Source: Probes & Drugs

Targets (9):
- MAPKAPK2 (MAPK activated protein kinase 2): inhibitor; biochemical pActivity 6.41
- RIPK3 (receptor interacting serine/threonine kinase 3): inhibitor; biochemical pActivity 6.06
- MAPK14 (mitogen-activated protein kinase 14): inhibitor; biochemical pActivity 6.26
- ALOX5 (arachidonate 5-lipoxygenase): biochemical pActivity 6.13
- CIT (citron rho-interacting serine/threonine kinase): inhibitor; biochemical pActivity 6.01
- MAPK9 (mitogen-activated protein kinase 9): inhibitor; biochemical pActivity 6.32
- MAPK10 (mitogen-activated protein kinase 10): inhibitor; biochemical pActivity 6.37
- RIPK2 (receptor interacting serine/threonine kinase 2): inhibitor; biochemical pActivity 6.14
- PKN3 (protein kinase N3): inhibitor; biochemical pActivity 7.05
